# PMC3145766-pone.0022856.s007.xlsx-Down-reg-overrep-bp-BINGO-Unnamed 103

Organism: Homo sapiens
Source: Enrichr library Rummagene signatures
Set type: gene sets mined from supplementary tables of open-access papers
Resource: https://rummagene.com/

Labelled down (10):
DHX15, FSTL1, GAD1, METTL17, NUCLEOLIN, P3H1, PARP14, PDPR, SLC26A6, THOC6

Study: PMC3145766
